# ddah2

Organism: Homo sapiens
Source: Harmonizome dataset GeneRIF Biological Term Annotations
Set type: biological term
Association: gene-biological term associations from literature-supported statements describing functions of genes
Measurement: association by literature curation

dimethylarginine dimethylaminohydrolase 2. This gene encodes a dimethylarginine dimethylaminohydrolase. The encoded enzyme functions in nitric oxide generation by regulating the cellular concentrations of methylarginines, which in turn inhibit nitric oxide synthase activity. The protein may be localized to the mitochondria. Alternative splicing resulting in multiple transcript variants. [provided by RefSeq, Dec 2014] (NCBI Entrez Gene Database, 23564)

Genes (4):
IL1B, DDAH1, DUSP1, DDAH2
